Organism: Homo sapiens
Source: Gene Ontology annotations
Aspect: cellular component
Evidence codes: IBA biological aspect of ancestor; IEA electronic annotation; IPI physical interaction; TAS traceable author statement

Genes annotated directly (6):
- AURKA (aurora kinase A): part of, IBA
- AURKC (aurora kinase C): part of, TAS PMID:19774610; IBA
- INCENP (inner centromere protein): part of, IPI PMID:17956729; IBA
- BIRC5 (baculoviral IAP repeat containing 5): part of, IPI with CDCA8 PMID:15260989; IPI PMID:17956729; IPI with CDCA8 PMID:18591255; IPI with AURKB PMID:18591255; 1 more
- CDCA8 (cell division cycle associated 8): part of, IPI with BIRC5 PMID:15260989; IPI with AURKB PMID:15260989; IPI PMID:17956729; IPI with BIRC5 PMID:18591255; 1 more
- AURKB (aurora kinase B): part of, IPI with CDCA8 PMID:15260989; IPI PMID:17956729; IPI with BIRC5 PMID:18591255; TAS PMID:19774610; 2 more

GO term: chromosome passenger complex
A eukaryotically conserved protein complex that localizes to kinetochores in early mitosis, the spindle mid-zone in anaphase B and to the telophase midbody. It has been proposed that the passenger complex coordinates various events based on its location to different structures during the course of mitosis. Complex members include the BIR-domain-containing protein Survivin, Aurora kinase, INCENP and Borealin.
Identifier: GO:0032133
Synonyms: chromosomal passenger complex; CPC complex
Parent terms: is a microtubule associated complex
